Organism: Homo sapiens
Source: Harmonizome dataset Pathway Commons Protein-Protein Interactions
Set type: interacting protein
Association: protein-protein associations from low-throughput or high-throughput protein-protein interaction data
Measurement: association by data aggregation

Genes (76):
- ACTN1 (actinin alpha 1)
- AGRN (agrin)
- AJUBA (ajuba LIM protein)
- ANKS3 (ankyrin repeat and sterile alpha motif domain containing 3)
- ATXN2 (ataxin 2)
- BABAM2 (BRISC and BRCA1 A complex member 2)
- BECN1 (beclin 1)
- BEGAIN (brain enriched guanylate kinase associated)
- BEND5 (BEN domain containing 5)
- BRCA1 (BRCA1 DNA repair associated)
- CCDC136 (coiled-coil domain containing 136)
- CCDC85B (coiled-coil domain containing 85B)
- CENPB (centromere protein B)
- COPS5 (COP9 signalosome subunit 5)
- CPAP (centrosome assembly and centriole elongation protein)
- DNAJA3 (DnaJ heat shock protein family (Hsp40) member A3)
- DTNA (dystrobrevin alpha)
- DZANK1 (double zinc ribbon and ankyrin repeat domains 1)
- EFEMP1 (EGF-like fibulin extracellular matrix protein 1)
- EFEMP2 (EGF-like fibulin extracellular matrix protein 2)
- EGFL7 (EGF like domain multiple 7)
- EHMT2 (euchromatic histone lysine methyltransferase 2)
- FBLN1 (fibulin 1)
- FBLN5 (fibulin 5)
- GPAT4 (glycerol-3-phosphate acyltransferase 4)
- GRIP2 (glutamate receptor interacting protein 2)
- GRN (granulin precursor)
- HDAC2 (histone deacetylase 2)
- HECW1 (HECT, C2 and WW domain containing E3 ubiquitin protein ligase 1)
- HGS (hepatocyte growth factor-regulated tyrosine kinase substrate)
- HNRNPK (heterogeneous nuclear ribonucleoprotein K)
- HSPG2 (heparan sulfate proteoglycan 2)
- IFFO1 (intermediate filament family orphan 1)
- JAG2 (jagged canonical Notch ligand 2)
- KALRN (kalirin RhoGEF kinase)
- KDM1A (lysine demethylase 1A)
- KIF17 (kinesin family member 17)
- LAMB1 (laminin subunit beta 1)
- LTBP4 (latent transforming growth factor beta binding protein 4)
- LZTS2 (leucine zipper tumor suppressor 2)
- MATR3 (matrin 3)
- MEGF6 (multiple EGF like domains 6)
- MEGF8 (multiple EGF like domains 8)
- MID2 (midline 2)
- MON1A (MON1 vesicular trafficking associated A)
- MYH14 (myosin heavy chain 14)
- NELL1 (neural EGFL like 1)
- NELL2 (neural EGFL like 2)
- NOTCH1 (notch receptor 1)
- NSMF (NMDA receptor synaptonuclear signaling and neuronal migration factor)
- PDE4DIP (phosphodiesterase 4D interacting protein)
- PDLIM5 (PDZ and LIM domain 5)
- PDZD4 (PDZ domain containing 4)
- PHC2 (polyhomeotic homolog 2)
- PICK1 (protein interacting with PRKCA 1)
- POLR1H (RNA polymerase I subunit H)
- PSMA3 (proteasome 20S subunit alpha 3)
- RAB11FIP4 (RAB11 family interacting protein 4)
- RCHY1 (ring finger and CHY zinc finger domain containing 1)
- RCOR1 (REST corepressor 1)
- RINT1 (RAD50 interactor 1)
- RNF31 (ring finger protein 31)
- RUNDC3A (RUN domain containing 3A)
- SUV39H1 (SUV39H1 histone lysine methyltransferase)
- TAF1 (TATA-box binding protein associated factor 1)
- TLE5 (TLE family member 5, transcriptional modulator)
- TMF1 (TATA element modulatory factor 1)
- TNS2 (tensin 2)
- TRAF1 (TNF receptor associated factor 1)
- TRIM27 (tripartite motif containing 27)
- TRIP6 (thyroid hormone receptor interactor 6)
- TSPYL2 (TSPY like 2)
- TXNDC11 (thioredoxin domain containing 11)
- USHBP1 (USH1 protein network component harmonin binding protein 1)
- VSNL1 (visinin like 1)
- ZNRF3 (zinc and ring finger 3)

Set: GFI1B
growth factor independent 1B transcription repressor. This gene encodes a zinc-finger containing transcriptional regulator that is primarily expressed in cells of hematopoietic lineage. The encoded protein complexes with numerous other transcriptional regulatory proteins including GATA-1, runt-related transcription factor 1 and histone deacetylases to control expression of genes involved in the development and maturation of erythrocytes and megakaryocytes. Mutations in this gene are the cause of the autosomal dominant platelet disorder, platelet-type bleeding disorder-17. Alternate splicing results in multiple transcript variants. [provided by RefSeq, Aug 2014] (NCBI Entrez Gene Database, 8328)
Link: http://www.ncbi.nlm.nih.gov/gene/8328
